Transcription factor: BZS1 (AT4G39070)
Species: Arabidopsis thaliana
Database: AGRIS AtRegNet

Confirmed direct targets, PMID 25533953 (1):
- PHB (Homeobox-leucine zipper family protein / lipid-binding START domain-containing protein)
